SLC5A1 (Homo sapiens): relations recorded in MSigDB transcription factor motif sets

SLC5A1 has its expression controlled by HNF1A; MAZ; ZEB1; ZIC2.